GO term: proline dehydrogenase activity
Species: Xenopus tropicalis
Database: Gene Ontology annotations
Description: Catalysis of the reaction: L-proline + a quinone = (S)-1-pyrroline-5-carboxylate + a quinol + H+.
Identifier: GO:0004657
Synonyms: proline oxidase activity
Parent terms: is a oxidoreductase activity, acting on the CH-NH group of donors, quinone or similar compound as acceptor
Aspect: molecular function
Evidence codes: IBA biological aspect of ancestor; IEA electronic annotation

Genes annotated directly (2):
- prodh (proline dehydrogenase (oxidase) 1): enables, IEA; IBA
- prodh2 (proline dehydrogenase (oxidase) 2): enables, IEA; IBA
